nucleoside metabolic process
Homo sapiens, Harmonizome dataset GO Biological Process Annotations 2025

The chemical reactions and pathways involving a nucleoside, a nucleobase linked to either beta-D-ribofuranose (a ribonucleoside) or 2-deoxy-beta-D-ribofuranose, (a deoxyribonucleoside), e.g. adenosine, guanosine, inosine, cytidine, uridine and deoxyadenosine, deoxyguanosine, deoxycytidine and thymidine (= deoxythymidine). (Gene Ontology, GO_0009116)

Link: http://amigo.geneontology.org/amigo/term/GO:0009116
Set type: biological process
Association: gene-biological process associations from curated gene annotations
Measurement: association by literature curation

Genes (10):
NME5, UPP2, ERH, NME4, NT5C1A, MACROD1, NT5C3A, SCO2, OARD1, MACROD2
